Organism: Homo sapiens
Source: Harmonizome dataset Pathway Commons Protein-Protein Interactions
Set type: interacting protein
Association: protein-protein associations from low-throughput or high-throughput protein-protein interaction data
Measurement: association by data aggregation

Genes (1029):
ABCF1, ABCF3, ABI1, ABR, ACAP2, ACSF2, ACTB, ACTG1, ACTL6A, ACTN1, ACTN4, ACTR1A, ACTR2, ADNP, ADRM1, AFG2A, AGK, AHNAK, AKAP8, ANAPC1, ANAPC2, ANAPC7, ANKFY1, ANLN, ANP32B,
ANXA11, ANXA2, ANXA6, ANXA7, ANXA9, AP1B1, AP1S1, AP2A1, AP2A2, AP2B1, AP2M1, AP3B1, AP3D1, AP3M1, AP3S1, APEX1, APPL2, ARAF, ARAP3, ARCN1, ARF1, ARF6, ARFGEF1, ARFGEF2, ARFIP1,
ARFRP1, ARGLU1, ARHGAP1, ARHGAP17, ARHGAP18, ARHGAP8, ARHGDIB, ARHGEF1, ARHGEF10L, ARHGEF2, ARHGEF26, ARID1A, ARL15, ARL2, ARL5A, ARL6IP1, ARL8B, ATG3, ATP6V0C, ATP6V1A, ATP6V1B2, ATP6V1C1, ATP6V1C2, ATP6V1D, ATP6V1E1,
ATP6V1H, ATR, AURKB, AXIN1, BAIAP2, BAZ1A, BCAP31, BCAS2, BCLAF1, BET1, BET1L, BID, BIN1, BLOC1S1, BLOC1S2, BLOC1S4, BNIP1, BRD2, BRD4, BRD7, BRD8, BTAF1, BUB1, BUB1B, BUB3,
BZW1, C11ORF48, C1orf94, CAB39, CALM1, CALR, CAND1, CAPG, CAPZA1, CAPZA2, CARD10, CASK, CASP10, CASP3, CASP8, CCNB1, CCNB2, CCT2, CCT3, CCT4, CCT5, CCT6A, CCT7, CCT8, CD46,
CD9, CDC16, CDC20, CDC23, CDC27, CDC42, CDC42BPB, CDC42BPG, CDC42SE2, CDC5L, CDC73, CDIPT, CDK1, CDK11A, CDK5, CDK9, CDKN2AIP, CEP68, CFL1, CHD1L, CHD8, CHEK1, CHERP, CHMP2A, CHMP6,
CHP1, CIB1, CISD2, CKAP5, CLASP1, CLASP2, CLCN7, CLINT1, CLN5, CLPB, CLTA, CLTC, CNOT1, CNOT10, CNOT12, CNOT3, COG3, COG4, COG5, COMMD5, COPA, COPB1, COPB2, COPE, COPG1,
COPG2, COPS5, COPZ1, CPLX1, CPSF2, CPSF3, CPSF7, CSE1L, CSK, CSNK1D, CSNK2A2, CSNK2B, CSTF3, CTNNA1, CTNND1, CTSA, CUL1, CUX1, CWC15, CYFIP1, DCTN1, DCTN2, DDB1, DDX17, DDX19A,
DDX19B, DDX39A, DDX39B, DDX3X, DDX41, DDX42, DDX47, DDX5, DDX6, DEPDC7, DGKQ, DIAPH1, DIDO1, DMAP1, DNAJA1, DNM1L, DNM2, DOCK1, DOCK5, DOCK8, DOP1B, DRG1, DSP, DTNBP1, DTYMK,
DUSP3, DYNC1H1, DYNC1I2, DYNC1LI1, DYNC1LI2, DYNLL1, DYNLRB1, ECSIT, ECT2, EDC4, EEA1, EEF1A1, EFTUD2, EGFR, EHD1, EHD4, EHMT1, EIF2B4, EIF2D, EIF2S3, EIF3B, EIF3G, EIF3I, EIF4A1, EIF4A2,
EIF4A3, EIF4G2, EIF5B, ELAVL1, ELF2, ELMO3, ELP1, ENAH, ENO1, EPB41L2, EPB41L3, EPB41L5, EPHB2, EPPK1, EPS8L2, ERAL1, ERBB3, ERBIN, ERCC1, ERCC6L, ERGIC1, ERGIC2, ERLIN2, ERP44, ETF1,
ETV6, EWSR1, EXOC1, EXOC2, EXOC3, EXOC4, EXOC5, EXOC6, EXOC7, EXOC8, EXOSC10, EXPH5, EZR, FAF1, FAM184A, FANCD2, FANCI, FASN, FCSK, FEN1, FERMT1, FGD3, FGD4, FHOD1, FIG4,
FLII, FLNA, FLNB, FLNC, FNBP1L, FNTA, FUS, GABPB1, GADD45GIP1, GAK, GALC, GAPDH, GAPVD1, GATAD2A, GBA1, GBF1, GCN1, GDI2, GEMIN4, GEMIN6, GM2A, GMPS, GNA11, GNAQ, GNAS,
GNB3, GOLGA2, GOLGA7, GOLGB1, GOLIM4, GOLPH3, GOLPH3L, GOLT1B, GOPC, GORASP1, GOSR1, GOSR2, GPA33, GPRC5A, GPS2, GRTP1, GSDME, GSK3B, GSTK1, GTF2I, GTF3C2, GTF3C5, GTPBP1, GULP1, HAUS1,
HAUS3, HAUS7, HAX1, HBS1L, HDAC1, HDAC2, HDLBP, HELLS, HGS, HIC2, HIP1, HIP1R, HIRA, HLA-B, HLTF, HNF4A, HNRNPA2B1, HNRNPC, HNRNPF, HNRNPH1, HNRNPK, HNRNPM, HNRNPU, HOOK1, HOOK2,
HSP90AA1, HSP90AB1, HSP90B1, HSPA12A, HSPA5, HSPA6, HSPA8, HSPB1, HSPD1, HTT, HUWE1, IFRD1, IKBKG, ILF2, ILK, INTS1, INTS3, INTS6, INTS8, IPO5, IPO7, IPO9, IQGAP1, IQGAP2, IRF9,
IST1, ITPK1, JAK1, KANSL1, KDM1A, KHDRBS1, KIF11, KIF21A, KIF2C, KIF4A, KIF5B, KLC1, KLC2, KLC4, KNL1, KNTC1, KPNA2, KPNB1, LAMP1, LAMP2, LAMTOR3, LANCL1, LAS1L, LASP1, LDHA,
LDHB, LEMD3, LENG9, LGALS4, LIMS1, LIN7C, LMAN1, LMNA, LMO7, LRBA, LRRC1, LRRC40, LRWD1, LSG1, LYN, MACF1, MAD1L1, MAD2L1, MAGEE2, MAP1S, MAP2K2, MAP2K3, MAP2K4, MAP2K7, MAP7,
MAPK1, MAPK13, MAPK14, MAPK3, MAPK8, MAPKAPK2, MARK2, MATR3, MAX, MCM2, MDN1, MED12, MED12L, MED16, MED4, MELK, MOB1B, MON2, MOSPD2, MPP2, MRE11, MSH2, MSH6, MSN, MTA2,
MTA3, MTOR, MTREX, MVB12A, MVP, MX1, MYBBP1A, MYC, MYH14, MYH9, MYL6, MYL6B, MYO15B, MYO6, MYOF, NAAA, NACC1, NAGLU, NAPA, NAPG, NAT10, NBN, NCAPD2, NCAPG, NCAPH,
NCOA2, NCOR1, NCSTN, NDC80, NEDD1, NEK6, NEK9, NELFB, NEU1, NF1, NF2, NFKB2, NIBAN2, NIPBL, NKIRAS2, NONO, NPM1, NRAS, NRF1, NRG1, NSF, NSUN5, NUDC, NUDT21, NUF2,
NUP107, NUP155, NUP93, ORC2, ORC3, OSBP, OSBPL11, OSBPL3, OSBPL8, OXSR1, PACSIN2, PAK4, PARP1, PARVA, PARVB, PCBP1, PCBP2, PCNA, PCNT, PCTP, PCYOX1, PDCD10, PDCD4, PDE4DIP, PDLIM7,
PDS5A, PDS5B, PDZD8, PELO, PFKM, PFKP, PGAM5, PHGDH, PHLDA2, PHLDA3, PICALM, PICK1, PIK3R1, PIK3R4, PIP5K1A, PITPNA, PITPNM1, PKM, PKN2, PLA2G4A, PLAA, PLCB3, PLCG1, PLEC, PLEK2,
PLEKHA1, PLEKHF2, PLIN3, PLK1, PLRG1, PMF1, PNN, POLD1, POLR1C, POLR3D, POLR3E, PPFIA1, PPL, PPM1B, PPM1D, PPP1CA, PPP2R1A, PPP2R1B, PPP2R2A, PPP5C, PPT1, PRCC, PRKAA1, PRKAB1, PRKACA,
PRKAG1, PRKAR2A, PRKAR2B, PRKDC, PRP4K, PRPF19, PRPF3, PRPF6, PRPF8, PSAP, PSEN1, PSMC1, PSMC2, PSMC3, PSMC4, PSMC5, PSMC6, PSMD1, PSMD11, PSMD12, PSMD13, PSMD2, PSMD3, PSTPIP2, PTBP1,
PTBP2, PTBP3, PTK2, PTK2B, PTP4A1, PTP4A3, PTPN1, PTPN6, PTPN9, PUM1, RAB11A, RAB13, RAB15, RAB18, RAB1A, RAB1B, RAB20, RAB21, RAB25, RAB2A, RAB35, RAB3GAP2, RAB43, RAB5A, RAB5B,
RAB5C, RAB6A, RAB7A, RAB8A, RAB9A, RABL2A, RAC1, RAC2, RACGAP1, RACK1, RAD18, RAD50, RALA, RALB, RALY, RAN, RANBP1, RANBP2, RANGAP1, RAP1A, RAP1GDS1, RAP2B, RAVER1, RB1, RBBP4,
RBBP5, RBBP7, RBM17, RBM39, RBM4, RBM45, RBM7, RBMX, RBX1, RCC2, RCOR1, RDX, REPS1, RFC2, RFC3, RFC4, RFC5, RFX1, RFX5, RHEB, RHOA, RHOF, RHOG, RHOT1, RHOT2,
RIC8A, RIF1, RIGI, RIN1, RINT1, RMND1, RNF130, RNF17, RNF32-DT, ROCK1, ROCK2, RPL13, RPL22, RPL24, RPL31, RPLP0, RPS13, RPS6KA1, RPS6KA3, RPS6KA4, RPS6KA5, RPS6KB2, RRAS, RRAS2, RSU1,
RTCB, RUFY1, RUVBL1, RUVBL2, RXRB, SACM1L, SART1, SART3, SCAF8, SCAMP1, SCAMP2, SCAMP3, SCAMP4, SCARB2, SCFD1, SCFD2, SCRIB, SCYL1, SCYL2, SDF4, SEC16A, SEC22A, SEC22B, SEC23A, SEC24C,
SEC31A, SEC61A1, SEC61B, SEC61G, SEH1L, SEL1L, SELENBP1, SENP3, SEPTIN10, SEPTIN11, SEPTIN2, SEPTIN7, SEPTIN8, SEPTIN9, SET, SETD3, SETX, SF3A1, SF3A2, SF3A3, SF3B1, SF3B2, SF3B3, SFI1, SFPQ,
SFT2D2, SGK3, SH2D3A, SH3BP1, SH3GL2, SH3GLB1, SH3GLB2, SHC1, SHD, SHROOM3, SIGMAR1, SIN3A, SKP1, SLC30A9, SMAD2, SMAD4, SMARCA5, SMARCAD1, SMARCB1, SMARCC1, SMARCC2, SMARCD1, SMARCE1, SMC1A, SMC2,
SMC3, SMC4, SMCHD1, SMN2, SNAP23, SNAP29, SNAPC4, SNAPIN, SNF8, SNRNP200, SNRNP40, SNRNP70, SNRPA, SNRPA1, SNRPD1, SNRPD3, SNRPE, SNTB2, SNW1, SNX1, SNX12, SNX13, SNX14, SNX15, SNX17,
SNX2, SNX27, SNX3, SNX4, SNX5, SNX6, SNX7, SNX8, SNX9, SPC25, SPEN, SPTAN1, SPTBN1, SREK1, SRP14, SRP54, SRP68, SRP72, SRRM1, SRSF1, SRSF4, SRSF7, SSUH2, STAB1, STAG2,
STAM, STARD7, STAT1, STAT3, STAT5A, STAT5B, STAT6, STEAP3, STIP1, STK24, STK38, STK39, STOML2, STX12, STX17, STX18, STX3, STX4, STX5, STX7, STXBP1, STXBP2, STXBP3, SUGT1, SUMO1,
SUMO2, SUPT16H, SYK, SYMPK, SYNJ2BP, TAF1, TAF15, TAF5L, TAGLN2, TANC2, TAOK1, TAOK3, TAP1, TAP2, TARDBP, TBC1D1, TBC1D10B, TBC1D15, TBC1D17, TBC1D4, TBC1D9B, TBL1XR1, TCP1, TELO2, TFRC,
TGFBRAP1, THAP1, THRAP3, TIAL1, TJP2, TKFC, TLN1, TLN2, TM9SF1, TMED1, TMOD3, TMPO, TNFAIP2, TNFAIP8, TNK1, TNPO1, TP53, TPM3, TPR, TPX2, TRAF3, TRAP1, TRAPPC3, TRAPPC4, TRAPPC5,
TRIM21, TRIM28, TRIP11, TRIP13, TRMT1L, TRRAP, TRUB1, TSC1, TSG101, TTC19, TTI1, TUBA1C, TUBA4A, TUBB, TUBB4B, TUBG1, TUBGCP2, TUBGCP3, TUBGCP4, TWF1, TXLNA, U2AF1, U2AF2, U2SURP, UBA5,
UBC, UBD, UBE2M, UBE2N, UBE2O, UBE2S, UBL4A, UBN1, UBQLN1, UBQLN2, UBXN1, UCHL5, UMPS, UNC45A, UNC93B1, UPF1, UPF2, URGCP, USE1, USP10, USP24, USP28, USP39, USP9X, VAC14,
VAMP3, VAPA, VAPB, VASP, VCL, VIM, VPS11, VPS16, VPS18, VPS25, VPS26A, VPS28, VPS29, VPS33A, VPS33B, VPS35, VPS36, VPS37B, VPS39, VPS45, VPS51, VPS52, VRK1, VSNL1, VTA1,
WASH2P, WASHC4, WASHC5, WDFY1, WDFY3, WDR18, WDR33, WLS, WNK1, WRNIP1, XIAP, XPO1, XPO4, XPO5, XPO7, XPOT, XRN2, YEATS4, YIF1A, YKT6, YLPM1, YWHAE, ZBTB7C, ZC3HC1, ZFPL1,
ZNF593, ZNF638, ZW10, ZWILCH

Set: USO1
USO1 vesicle transport factor. The protein encoded by this gene is a peripheral membrane protein which recycles between the cytosol and the Golgi apparatus during interphase. It is regulated by phosphorylation: dephosphorylated protein associates with the Golgi membrane and dissociates from the membrane upon phosphorylation. Ras-associated protein 1 recruits this protein to coat protein complex II (COPII) vesicles during budding from the endoplasmic reticulum, where it interacts with a set of COPII vesicle-associated SNAREs to form a cis-SNARE complex that promotes targeting to the Golgi apparatus. Alternative splicing results in multiple transcript variants. [provided by RefSeq, Feb 2014] (NCBI Entrez Gene Database, 8615)
Link: http://www.ncbi.nlm.nih.gov/gene/8615
